Organism: Homo sapiens
Source: Enrichr library HMDB Metabolites
Set type: enzymes and proteins linked to a metabolite
Resource: http://www.hmdb.ca/downloads

Genes (11):
- ARSA (arylsulfatase A)
- ARSD (arylsulfatase D)
- ARSL (arylsulfatase L)
- GAL3ST1 (galactose-3-O-sulfotransferase 1)
- GALC (galactosylceramidase)
- GLA (galactosidase alpha)
- NEU1 (neuraminidase 1)
- NEU2 (neuraminidase 2)
- NEU3 (neuraminidase 3)
- NEU4 (neuraminidase 4)
- UGT8 (UDP glycosyltransferase 8)

Gene list: C40H77NO8 (HMDB10708)
